GO term: nitrate transmembrane transport
Species: Danio rerio
Database: Gene Ontology annotations
Description: The directed movement of nitrate into, out of or within a cell, or between cells, by means of some agent such as a transporter or pore.
Identifier: GO:0015706
Parent terms: is a transmembrane transport; is a nitrate import
Aspect: biological process
Evidence codes: ISS sequence or structural similarity

Genes annotated directly (1):
- slc5a8l (solute carrier family 5 member 8, like): involved in, ISS
